GO0032041 nad dependent histone deacetylase activity h3 k14 specific
Mus musculus, miEAA, miRWalk GO mature

microRNAs (14):
mmu-mir-10a, mmu-miR-10a-5p, mmu-miR-133a-3p, mmu-miR-140-5p, mmu-miR-17-5p, mmu-miR-1a-3p, mmu-miR-206-3p, mmu-miR-29b-3p, mmu-miR-301b-3p, mmu-miR-324-3p, mmu-miR-340-5p, mmu-miR-362-5p, mmu-miR-758-3p, mmu-miR-9-5p
